Organism: Nakaseomyces glabratus CBS 138
Source: Gene Ontology annotations
Aspect: molecular function
Evidence codes: IEA electronic annotation

Genes annotated directly (2):
- CAGL0B00726g: enables, IEA
- CAGL0M00682g: enables, IEA

Further genes annotated to more specific terms (1):
CAGL0A04829g

GO term: hexokinase activity
Catalysis of the reaction: ATP + D-hexose = ADP + D-hexose 6-phosphate.
Identifier: GO:0004396
Parent terms: is a phosphotransferase activity, alcohol group as acceptor; is a carbohydrate kinase activity
Child terms with annotated genes: glucokinase activity (1); fructokinase activity (1); mannokinase activity (1)
